# silent mating-type cassette heterochromatin formation

Organism: Aspergillus nidulans FGSC A4
Source: Gene Ontology annotations
Aspect: biological process
Evidence codes: IBA biological aspect of ancestor; IEA electronic annotation

Repression of transcription at silent mating-type loci by alteration of the structure of chromatin.

Genes annotated directly (1):
- ANIA_10089 (uncharacterized protein): involved in, IBA

Genes annotated directly: involved in, IEA (12):
AN10449 ANIA_00226 ANIA_02973 ANIA_03451 ANIA_05992 ANIA_10497 aof2 asf1 hdaA htz1 pob3 skpA

Identifier: GO:0030466
Synonyms: chromatin silencing at silent mating-type cassette; heterochromatic silencing at silent mating-type cassette; silent mating type cassette region heterochromatin formation; silent mating-type cassette chromatin silencing; silent mating-type cassette heterochromatin assembly; silent-mating type cassette region heterochromatin formation
Parent terms: is a constitutive heterochromatin formation
